Set: PMC9883450-41598 2023 Article 28821.nxml--Aspiletrein A AA TEAD1
Species: Homo sapiens
Database: Enrichr library Rummagene transcription factors
Study: PMC9883450
Set type: gene sets mined from supplementary tables of open-access papers
Resource: https://rummagene.com/

Genes (30):
- ADRA2C (adrenoceptor alpha 2C)
- HTR1B (5-hydroxytryptamine receptor 1B)
- ADRA1A (adrenoceptor alpha 1A)
- DRD1 (dopamine receptor D1)
- PSEN2 (presenilin 2)
- ADRA2B (adrenoceptor alpha 2B)
- CYP2D6 (cytochrome P450 family 2 subfamily D member 6 (gene/pseudogene))
- FGF1 (fibroblast growth factor 1)
- ADRA1D (adrenoceptor alpha 1D)
- ADRA2A (adrenoceptor alpha 2A)
- IL2 (interleukin 2)
- HSP90AA1 (heat shock protein 90 alpha family class A member 1)
- CDK1 (cyclin dependent kinase 1)
- RORC (RAR related orphan receptor C)
- HTR2C (5-hydroxytryptamine receptor 2C)
- FGF2 (fibroblast growth factor 2)
- LGALS4 (galectin 4)
- SLC6A2 (solute carrier family 6 member 2)
- DRD3 (dopamine receptor D3)
- STAT3 (signal transducer and activator of transcription 3)
- HPSE (heparanase)
- LGALS8 (galectin 8)
- DRD2 (dopamine receptor D2)
- HSP90AA4P (heat shock protein 90 alpha family class A member 4, pseudogene)
- HTR2B (5-hydroxytryptamine receptor 2B)
- CYP2D7 (cytochrome P450 family 2 subfamily D member 7 (gene/pseudogene))
- LGALS3 (galectin 3)
- HTR6 (5-hydroxytryptamine receptor 6)
- VEGFA (vascular endothelial growth factor A)
- HTR2A (5-hydroxytryptamine receptor 2A)
